Bicuspid aortic valve
Homo sapiens, DisGeNET, curated associations

UMLS: C0149630
Class: Congenital Abnormality

Associated genes (5):
- NOTCH1 (notch receptor 1): score 0.70; CTD, ORPHANET; 2 papers
- SMAD6 (SMAD family member 6): score 0.65; CTD, ORPHANET; 2 papers
- GATA5 (GATA binding protein 5): score 0.48; ORPHANET; 1 papers
- NKX2-5 (NK2 homeobox 5): score 0.42; ORPHANET; 1 papers
- ROBO4 (roundabout guidance receptor 4): score 0.41; CTD; 1 papers
